# ovarian carcinoma

Organism: Saccharomyces cerevisiae S288C
Source: Alliance of Genome Resources disease annotations
Evidence codes: IEA electronic annotation

An ovarian cancer that has material basis in epithelial tissue and is located in the ovary.

Associated genes (16):
- BI2 (cytochrome b mRNA maturase bI2): implicated via orthology, IEA based on MT-CYB (Hsa)
- BI3 (cytochrome b mRNA maturase bI3): implicated via orthology, IEA based on MT-CYB (Hsa)
- BI4 (intron-encoded RNA maturase bI4): implicated via orthology, IEA based on MT-CYB (Hsa)
- CLA4 (serine/threonine protein kinase CLA4): marker via orthology, IEA based on PAK1 (Hsa)
- COB (cytochrome b): implicated via orthology, IEA based on MT-CYB (Hsa)
- HOS2 (histone deacetylase HOS2): marker via orthology, IEA based on HDAC3 (Hsa)
- PBS2 (mitogen-activated protein kinase kinase PBS2): marker via orthology, IEA based on MAP2K1 (Hsa)
- PKC1 (protein kinase C): marker via orthology, IEA based on PRKCA (Hsa) | implicated via orthology, IEA based on aPKC (Dme)
- RAS1 (Ras family GTPase RAS1): implicated via orthology, IEA based on Ras85D (Dme)
- RAS2 (Ras family GTPase RAS2): implicated via orthology, IEA based on Ras85D (Dme)
- RHO1 (Rho family GTPase RHO1): marker via orthology, IEA based on RHOC (Hsa); IEA based on RHOA (Hsa)
- SCH9 (serine/threonine protein kinase SCH9): implicated via orthology, IEA based on AKT2 (Hsa)
- SKM1 (putative serine/threonine protein kinase SKM1): marker via orthology, IEA based on PAK1 (Hsa)
- STE20 (mitogen-activated protein kinase kinase kinase kinase STE20): marker via orthology, IEA based on PAK1 (Hsa)
- STE7 (mitogen-activated protein kinase kinase STE7): marker via orthology, IEA based on MAP2K1 (Hsa)
- YNK1 (nucleoside diphosphate kinase): marker via orthology, IEA based on NME2 (Hsa)

Further genes annotated to more specific terms (1):
- TEP1 (putative phosphatidylinositol-3,4,5-trisphosphate 3-phosphatase)

Identifier: DOID:4001
Parent terms: is a malignant ovarian surface epithelial-stromal neoplasm; is a carcinoma
Child terms with annotated genes: ovarian serous carcinoma (1)
